Organism: Rattus norvegicus
Source: Gene Ontology annotations
Aspect: biological process
Evidence codes: IDA direct assay; IMP mutant phenotype

Genes annotated directly (3):
- Trpc5 (transient receptor potential cation channel, subfamily C, member 5): involved in, IMP PMID:21179559
- Cacnb3 (calcium voltage-gated channel auxiliary subunit beta 3): involved in, IDA PMID:15024042
- Hcn1 (hyperpolarization-activated cyclic nucleotide-gated potassium channel 1): involved in, IMP PMID:22884333

Further genes annotated to more specific terms (8):
Trpv4 Kcnma1 Crtc1 Sod2 Agt Fgf12 Rbfox2 Trpc1

GO term: regulation of membrane hyperpolarization
Any process that modulates the frequency, rate or extent of membrane hyperpolarization.
Identifier: GO:1902630
Parent terms: is a regulation of membrane potential; is a regulation of biological process
Regulates: regulates membrane hyperpolarization
Child terms with annotated genes: negative regulation of membrane hyperpolarization (3); positive regulation of membrane hyperpolarization (6)
